saccharin
Homo sapiens, DSigDB

Evidence: Therapeutic Target Database

Inhibitor (4):
CA12, CA9, CA2, CA1
